handplate apical ectodermal ridge
Mus musculus, Alliance of Genome Resources curated wild-type expression

Identifier: EMAPA:17247
Parent terms: is a apical ectodermal ridge; part of handplate ectoderm
Aspect: anatomical structure

Genes expressed here (55):
- Prdm1 (PR domain containing 1, with ZNF domain): (TS19, RNA in situ) PMID:18039967
- Foxn2 (forkhead box N2): (TS19, RNA in situ) PMID:12351180
- Shh (sonic hedgehog signaling molecule): (TS19, RNA in situ) PMID:9362463
- Plxdc2 (plexin domain containing 2): (TS19, knock-in reporter) PMID:17280871; (TS19, RNA in situ) PMID:17280871
- Kirrel3 (kirre like nephrin family adhesion molecule 3): (TS19, RNA in situ) PMID:22205279
- Col1a2 (collagen, type I, alpha 2): (TS19, RNA in situ) PMID:16169709
- Fzd7 (frizzled class receptor 7): (TS19, RNA in situ) PMID:26238476
- Sp6 (trans-acting transcription factor 6): (TS19, RNA in situ) PMID:14551215
- Pdgfa (platelet derived growth factor, alpha): (TS19, RNA in situ) PMID:1451656
- Msx2 (msh homeobox 2): (TS19, knock-in reporter) PMID:23382810; (TS19, RNA in situ) PMID:12648495; 2 more
- Msx1 (msh homeobox 1): (TS19, RNA in situ) PMID:16207730; (TS19, knock-in reporter) PMID:23382810
- Dkk1 (dickkopf WNT signaling pathway inhibitor 1): (TS19, RNA in situ) PMID:23633963
- Igfbp5 (insulin-like growth factor binding protein 5): (TS19, RNA in situ) PMID:10926090; (TS19, RNA in situ) PMID:9685224
- Dlx2 (distal-less homeobox 2): (TS19, RNA in situ) PMID:9111364; (TS19, RNA in situ) PMID:11118883
- Enpp1 (ectonucleotide pyrophosphatase/phosphodiesterase 1): (TS19, RNA in situ) PMID:26238476
- Wnt10b (WNT family member 10B): (TS19, RNA in situ) PMID:7547479; (TS19, RNA in situ) PMID:19185060
- Jag2 (jagged 2): (TS19, RNA in situ) PMID:12648495
- Fgf4 (fibroblast growth factor 4): (TS19, RNA in situ) PMID:10662638; (TS19, RNA in situ) PMID:7506139; 2 more
- Dock6 (dedicator of cytokinesis 6): (TS19, RNA in situ) PMID:21820096
- Wnt6 (WNT family member 6): (TS19, RNA in situ) PMID:18364260; (TS19, RNA in situ) PMID:19185060
- Adamts3 (ADAM metallopeptidase with thrombospondin type 1 motif 3): (TS19, RNA in situ) PMID:30787437
- Fras1 (Fraser extracellular matrix complex subunit 1): (TS19, RNA in situ) PMID:12766769
- Bambi (BMP and activin membrane-bound inhibitor): (TS19, RNA in situ) PMID:11165491
- Pdgfra (platelet derived growth factor receptor, alpha polypeptide): (TS19, RNA in situ) PMID:1451656
- Cited4 (Cbp/p300-interacting transactivator, with Glu/Asp-rich carboxy-terminal domain, 4): (TS19, RNA in situ) PMID:26238476
- Dlx5 (distal-less homeobox 5): (TS19, RNA in situ) PMID:26238476; (TS19, knock-in reporter) PMID:23382810
- Notch1 (notch 1): (TS19, immunohistochemistry) PMID:16169548
- Igfbp2 (insulin-like growth factor binding protein 2): (TS19, RNA in situ) PMID:9685224
- Rspo2 (R-spondin 2): (TS19, knock-in reporter) PMID:18067586
- Smad9 (SMAD family member 9): (TS19, immunohistochemistry) PMID:20962035
- Unc5b (unc-5 netrin receptor B): (TS19, RNA in situ) PMID:12351186
- Wnt5a (WNT family member 5A): (TS19, RNA in situ) PMID:19185060; (TS19, RNA in situ) PMID:18364260
- Plpp3 (phospholipid phosphatase 3): (TS19, knock-in reporter) PMID:19123136
- Cdh1 (cadherin 1): (TS19, immunohistochemistry) PMID:26220830
- Zfp503 (zinc finger protein 503): (TS19, RNA in situ) PMID:16169709
- Bmp4 (bone morphogenetic protein 4): (TS19, knock-in reporter) PMID:20336610; (TS19, RNA in situ) PMID:16207730; 3 more
- Sall1 (spalt like transcription factor 1): (TS19, RNA in situ) PMID:11404093
- Kcnh2 (potassium voltage-gated channel, subfamily H (eag-related), member 2): (TS19, RNA in situ) PMID:14643686
- Pam (peptidylglycine alpha-amidating monooxygenase): (TS19, RNA in situ) PMID:26238476
- Fgf8 (fibroblast growth factor 8): (TS19, RNA in situ) PMID:15537664; (TS19, RNA in situ) PMID:19422820; 20 more
- Wnt11 (WNT family member 11): (TS19, RNA in situ) PMID:18364260
- Kirrel1 (kirre like nephrin family adhesion molecule 1): (TS19, RNA in situ) PMID:22205279
- Smad5 (SMAD family member 5): (TS19, immunohistochemistry) PMID:20962035
- Wnt10a (WNT family member 10A): (TS19, RNA in situ) PMID:15789446; (TS19, RNA in situ) PMID:18364260; 1 more
- Wnt7a (WNT family member 7A): (TS19, RNA in situ) PMID:12648495
- En1 (engrailed 1): (TS19, RNA in situ) PMID:12648495; (TS19, RNA in situ) PMID:18067586
- Bmp2 (bone morphogenetic protein 2): (TS19, RNA in situ) PMID:21072209; (TS19, RNA in situ) PMID:10662638
- Emx1 (empty spiracles homeobox 1): (TS19, immunohistochemistry) PMID:8843394
- Tbx3 (T-box 3): (TS19, RNA in situ) PMID:23633963; (TS19, RNA in situ) PMID:8798150
- Smad1 (SMAD family member 1): (TS19, immunohistochemistry) PMID:20962035
- Cdh3 (cadherin 3): (TS19, RNA in situ) PMID:15805154
- Snap91 (synaptosomal-associated protein 91): (TS19, RNA in situ) PMID:30787437
- Etl4 (enhancer trap locus 4): (TS19, knock-in reporter) PMID:26678520
- Gja1 (gap junction protein, alpha 1): (TS19, RNA in situ) PMID:9438343; (TS19, immunohistochemistry) PMID:1315676
- Jtb (jumping translocation breakpoint): (TS19, RNA in situ) PMID:41155247
